# mmu-miR-181c-5p

Organism: Mus musculus
Source: RegNetwork

Targets (1045):
Sel1l, Cdc50a, Naa50, Med12l, Gdpd1, Klhl42, Spice1, Kmt2c, Tanc2, Aifm3, Rab11fip2, Tgfbr1, Bcl9, Acvr2a, Rimklb, Yy1, S1pr1, Aftph, Cyp1b1, Cdk17, Phc3, Rex2, Qki, Aak1, Lamp1,
Slmap, Schip1, Zfp820, Lonrf1, Abca12, Ppp3ca, Ubn2, Mturn, Mbnl2, Hycc2, Yod1, Spag9, Bloc1s2, Ilf3, Rassf1, Dazap2, Sbno1, Pknox2, Tnrc18, Cd163, Apoh, Aplp2, Rnaset2b, Atp8b2, Zfp280d,
Calm1, G3bp2, Ank1, Cyb5b, Rasl2-9, Trpm3, Scai, Tm9sf3, Slc25a32, Mark1, Egr1, Trim39, Cul3, Sfr1, Ncbp1, Lepr, Trim44, Pgcka1, Hmbs, Pcdha4, Epc1, Pnrc2, Eps8, Hck, Atp2b2,
L1cam, Sfxn5, Hs6st2, Cenpf, Pnma8a, Cpd, Defb29, Pcdha11, Tbc1d1, Uap1, Fos, D7Ertd443e, Maea, Adgrb3, Lif, Oog3, Yipf4, Chd9, Tbl1xr1, Mapt, Prkcd, Klhl29, Msi2, Pakap, Akt3,
Gfpt1, Man2a1, Dmrtc2, Chic1, Wapl, Atf2, Agpat1, Klf6, Mtmr12, Snn, Pramel39-ps, Brd1, Zfp619, E2f7, F830045P16Rik, Atxn2l, Braf, Epha7, Abraxas2, Inpp4a, Itsn1, Map1a, Klhl1, Wdr37, Cacna2d2,
Tmem151b, Nmnat3, Rfk, Dock7, Rpia, Miga2, Cd4, Vps50, Hey2, Pgm5, Atp2a2, Cst6, Arih2, Igdcc3, Lmo1, E2f5, Phf3, Lgalsl, Dcbld2, Camta2, Baz2a, Igf2bp3, Rreb1, Iqsec2, Sertad2,
Dennd4c, Zbtb4, Cxadr, Aspa, Foxk1, Eya1, Zfp979, Cdc7, Map1b, Ets1, Zbtb7a, Lmx1a, Cggbp1, Galnt16, Tcerg1, Tgfbi, Glcci1, Tnfsf11, Zfp600, Cmpk2, Gng2, Cdkl2, Vrk3, Zfhx3, Ppp1r1a,
Pawr, Ipo8, Csnk1g1, Katnbl1, Grm1, Pak4, Pik3r3, Tardbp, Bcl2l1, Cops8, Dnajb5, Trim3, Slf2, Etf1, Ercc8, Nptxr, Lbr, Zbtb24, Ptpn9, Ncoa2, Ube2h, Acsl1, Osbpl6, Smad7, Syne1,
Mlf1, Spats2l, Cttnbp2nl, Adcy1, Tent4b, Pias3, Hsp90b1, Lrrn1, Mamdc2, Usp33, Sall4, Pcnp, Zcchc2, Ccnk, Dclk1, Rad21, Eif4a2, Cks1b, Atp6v1a, Notch2, Zfp36l2, Nr1h3, Reep1, Plcg1, Meikin,
Rbpj, Hopx, Spata9, Pdik1l, Hlf, Dtx4, Pcdha8, Mlx, Osbpl3, Arhgef7, Kitl, Lmbrd2, Ythdc2, Rnf150, Plekha3, Cops2, Tnik, Ubp1, Sin3b, Zfp697, Bmp3, Bptf, Pigo, Rab6b, Fbxo33,
Cxcr3, Igsf11, Ube2n, Cnot6l, Gnao1, Inpp5a, Itgam, Plekhm3, Ptgr3, Fndc3a, Chga, Arf3, Dock10, Lrrc32, Pcdha6, Mtf1, Afap1, Chst2, Tmem94, Tulp4, Ipo5, Anapc16, Zfp711, Nrxn1, Lcorl,
Larp4, Pnpla8, Pcdha3, Fndc3b, Pgbd1, St8sia3, Tmed8, Zfp800, Ppp1r3c, Rab27a, Slc25a37, Mtcl1, Pde1c, Pten, Nipal4, Pcdha9, Arhgef3, Cdx2, Prl6a1, Cyp46a1, Kat2b, Armcx3, Derl1, Hyou1, Ttc39b,
Pi4k2a, Arl5a, Ankrd52, BC017612, Ap1ar, Slc25a53, Camk2g, Deptor, Kcnc2, Mterf3, Wnt9a, Zfp664, Lrch1, Otud4, Lats1, Ppm1b, Dcaf10, Ndrg2, Il6, Gpcpd1, Zfp982, Mboat1, Reps2, Rtcb, Igf2bp2,
Actr2, Phactr1, Tox, Limch1, Tnf, Rnmt, Greb1l, Fign, Pcdhac1, Dcun1d1, Rcn2, Cpne2, Lyrm1, Lin28b, Sox5, Psmd14, Sema4c, Npcd, Zscan12, Bend3, Pals1, Ankrd49, Gpc6, Crebrf, Spty2d1,
Tm9sf4, Muc20, Fgf7, Grb10, Cbx5, Dcx, Wtap, Atg5, Igsf9, Tsn, Zfp286, Sema6d, Dmxl2, Papolg, Kif3b, Pabir2, Otud7b, Lin7a, Gpsm1, Fkbp1a, Ccn1, Tnfaip1, Zdhhc3, Taf9b, Pcdha2,
Cnr1, Stc1, Gabra1, Elavl2, En2, Il3, Senp1, Rmnd5a, Qser1, Rbm27, Plk4, Mybl1, Slc25a36, Ncald, Ctdspl, Zfp652, Wdr20, Slc25a25, Cask, Mat2a, Mkrn1, Cul5, Fryl, Xk, Fsd1l,
Atp1b1, Il7, Ssx2ip, Pnisr, Yipf6, Taok1, Myb, Akirin1, Marcks, Alg2, Zdhhc21, Nhsl1, Zic2, Dync1li2, Gid4, Actl6a, Usp14, Prkar2b, Mblac2, H13, Grm5, Grm7, Fbxo11, Ppp3r1, Ric3,
Hexim1, Gpd1l, Clmn, Lrig2, Plekhj1, Bhlhe40, Nptn, Atp5mg, Parpbp, Celf2, Sik3, Elp4, Sec11a, Unc5a, Dio2, Resf1, C1qtnf7, Zfand6, Stag1, Pom121, Mfsd6, Clec2m, Peak1, Palb2, Cpne4,
Tnrc6b, Plppr4, Arrdc3, Kpna1, D630045J12Rik, Med26, Cnnm2, Casc3, Map3k10, Zfp607b, Nnt, Adam12, Acap2, AY761184, Prkra, Nacc2, Trim2, Csnk1g3, Nkap, Ttc14, Adamts1, Map9, Ptgs1, Ereg, Pcdha10,
Jph3, Zfhx4, Kcnh1, Zfp975, Rasa2, Adamtsl1, Adam11, Mtf2, Lpp, Nceh1, Marchf6, Dpp10, Slc30a7, Arrb2, Pspc1, Mybpc1, Dpysl2, Pitpnb, Klhl2, Hmgb1, Picalm, Hoxa11, Mga, Grk2, Zeb2,
B4galt1, Slc35f3, Sgpp1, Podxl, Aldh3a2, Shoc2, Baz2b, Ccser2, Hprt1, Adgrl4, Nudt7, Baiap2, Ythdf2, Foxp1, Xpo7, Slc8a1, Lrp12, Eif2s2, Manba, Atp11a, Dlc1, Asph, Pi4k2b, Bclaf1, Rsbn1,
Ccnj, Gnaq, Mex3a, Onecut2, Zbtb34, Eeig1, St8sia4, Prtg, Fgfr2, Rhebl1, Adamts19, Tmem144, Mb21d2, Plpp3, Fhip1a, Fam3c, Pdk4, Zfp942, Ccl7, Kcns2, Vsx1, Armc8, Mecp2, C2cd5, Ca11,
Zfp449, Gapvd1, Edil3, Dusp10, Dnal1, Pcdha1, Ado, Tmem87b, Rbm47, Tmem127, Tgif2, Btla, Itga3, Creb1, Whamm, Phlda1, Rnase9, Clybl, Eya3, Mex3b, Cep41, Wasl, Ergic2, Rlf, Esm1,
Rala, Zzz3, Slc38a2, Spire1, Six2, Cdo1, Ss18l1, B3galt5, Foxb1, Pdia6, Zc3h6, Cd209e, Fnip2, Specc1l, Olfm1, Thrb, Lhx6, Nr1d2, Txndc12, Prrc2c, Fmr1, Bcl2, Slitrk1, Lhx9, H3f3a,
Spdl1, Gskip, Selenoi, Zfp980, Otud1, Akap6, Ankrd13c, Mmp14, Tmem62, Tmcc1, Otoa, Entrep3, Zfp704, Mmrn1, Afg3l2, Cldn12, Rbm26, Septin8, Pbx1, Dip2b, Ippk, Atp8a1, Nsmaf, Cd96, Card6,
Msantd3, Timp3, Nrp2, Rab11a, Esr1, Metap1, Wdr82, Nkain2, Drd1, Thnsl1, Nova1, Rlim, Setd5, Aqr, Anxa4, Zfp90, Rbbp7, Usp45, Nr6a1, Pafah1b2, Ube3c, Dicer1, Lrba, Carm1, Dgkb,
Adhfe1, Ube3d, Gls, Cdc42bpa, Ugt8a, Sowaha, Phf1, Asphd1, Timm8b, Tchhl1, Cenpi, Psap, Pcdhac2, Prox1, Mogs, Negr1, Mbnl1, Agfg1, Slc30a1, Kmt2b, Cdyl, Nr3c1, Lin7c, Pam, Togaram1,
Rai1, Srsf7, Irs4, Pdhx, Prickle2, Ddx3x, Rad23b, Cnksr2, Kcnma1, Snrpa1, Lmo3, Gria2, Mapre2, Syncrip, Mbtps2, Rps6ka6, Slc19a2, Naa20, Rsf1, Hmgb2, Reck, Zfp207, Klf15, Entpd6, Jdp2,
Il1a, Atp11c, Thoc2, Npepps, Unkl, Dek, Mbnl3, Cdh8, Ran, Ywhag, Kbtbd8, Prom2, Lclat1, Slc4a10, Rapgef2, Ino80, Acer3, Phox2b, Bcr, Ankrd50, Ythdf3, Adamts5, Akirin2, Pbsn, Adam22,
Cntn4, Ap1s3, Atp8b1, Nufip2, Hcn2, Scamp2, Cnksr3, Cadm2, Irf2bpl, Clock, Fhip1b, Zfp36l1, Dop1a, Mycbp2, Zyg11b, Rasl10b, Cdc40, Hipk1, Etv6, Dip2c, Rab8b, Lrp4, Erh, Dnaja4, Lin28a,
Cbx4, Ptbp2, Samtor, Dynll2, Mlxip, Sipa1l2, Crebzf, Heca, Trpa1, Sec24c, Tbc1d4, Kcnq5, Cacnb2, Htr1a, Mtpn, Lemd3, Kpnb1, Zmynd11, Abcb7, Tom1l1, Prdm4, Map2k1, Hoxa1, Nlk, Dlgap2,
Pcdha5, Usp42, Faf1, Phf20l1, En1, Birc6, Cbfa2t2, Tgfbr3, Zfc3h1, Aff1, C77370, Rgma, Ahnak, Ctcf, Gpr22, Syt3, Ankrd44, Robo2, Taf2, Nudt13, Pafah1b1, Dlg2, Snai2, Ccp110, Mcl1,
Astn1, Mapk1, Ube2l3, Tmed4, Ubl3, Zfp512, Cblb, Gigyf1, Adrb3, Arf6, Mex3c, Nol8, Arhgef37, Gpbp1, Hic2, Gata6, Api5, Arsj, Adarb1, Col16a1, Rfx3, Epc2, P2ry1, Fmnl2, Rassf8,
D430041D05Rik, Scoc, Kcna4, Fxr2, Bcl6b, Nol4, Slc18a2, Brwd1, Acer2, Edem1, Zbtb41, Elavl4, Ppip5k2, Ccdc25, Bcl2l11, Sec24a, Tsc22d2, Phtf2, Tomm70a, Ghsr, Cbx7, Wnk1, Srpk2, Scgb3a2, Septin11,
Stxbp6, Sox6, Zxdb, Nfatc2ip, Cdkn2aip, Spata4, Sema4g, Itga1, Serpini2, 1700066M21Rik, Evx1, Zfp14, Ipmk, Sp1, Ibtk, Gdi1, Plcxd3, Sim1, Prkag2, Cdadc1, Tcf7l2, Fat3, Phf2, Pdgfra, Cabs1,
Rbm22, Fbxl3, Rbm25, Erf, Osbpl8, Zfp622, Dock4, Rassf10, Bach2, Sos1, Runx1, Prlr, Phactr2, Sirt1, Tmem71, Golga1, Mcc, Pak5, Id2, Racgap1, Rnf145, Nbea, Luzp1, Rorb, Nmnat2,
Pla2g4a, Pax9, Per2, Rnf6, Sfmbt1, Ddit4l, Grk6, Ephb3, Dhx57, Foxj3, Dmtn, Ino80d, Ptbp3, Armc2, Zbtb43, Insig1, Flt1, Xiap, Eif2s1, Fam53a, Spry4, Tlr4, Tsen15, Pros1, Plcl2,
Clint1, Cds2, Med8, Tnfrsf11b, Tmem116, Jade2, Cnot2, Rubcn, Plxnc1, Vcan, Mterf4, Proser1, Atxn1, Tcim, Tab3, Ralgapb, Cluh, Rad54l, Mindy2, Acvr1c, Itm2a, Synpr, Satl1, Tspan13, Nr1h4,
Gse1, Pdap1, Gda, Olfm3, Senp2, Pcdha12, Clasp1, Klhl5, Arnt2, Grik2, Cecr2, Ppm1k, Ddit4, Aplf, Prkaa1, Mier3, Smg7, Kmt2a, Kank1, Septin3, Rps6kb1, Hpgd, Csnk2a2, Stim2, Apba1,
Mrpl13, Tbc1d14, Hand2, Tbc1d15, Dr1, Gas5, Adm, Ankfy1, Ctxn3, Nfat5, Slc9a6, Zdhhc7, Mboat2, Jcad, Rin2, Rnf169, Ebf3, Zc3h11a, Unc45b, Cntnap3, Aff4, Ehd4, Btbd3, Ap1s2, Pacs2,
Rap1b, Dnajc13, Ube2b, Slc2a3, Rnf34, Trak1, Ankmy2, Psmf1, Epha4, Mip, Tmem123, Myh10, Mospd1, Acsl4, Wsb1, Mink1, Rspo2, Fasl, Map4k4, Atp2b1, Crybg3, Card11, Rabgef1, 4921524J17Rik, Eed,
Trim71, Pcdha7, Neo1, Ogt, Tmem168, Ppfia1, Ing5, Tbpl1, Ca2, Zic3, Cd2ap, Arfgef2, Mepe, Jarid2, Ccar1, Tmem9b, Epha2, Cdk8, Dusp1, Zfp976
